Relations of Homo sapiens LRFN2 in curated interaction databases, through Pathway Commons

LRFN2 interacts with ACAD11 (BioGRID) [PMID 33961781]; CUL3 (BioGRID) [PMID 25011449]; HNRNPL (BioGRID) [PMID 28611215]; LRFN4 (BioGRID) [PMID 33961781]; PNPT1 (BioGRID) [PMID 33961781]; VEZT (BioGRID) [PMID 33961781].